# EZH2 (enhancer of zeste 2 polycomb repressive complex 2 subunit) (part 7 of 9)

Organism: Homo sapiens
Source: GTRD 20.06
Method: at least one ChIP-seq meta-cluster of the factor in the promoter, -1000 to +100 bp from the transcription start site

Bound genes, continued:
FAM9B, TSPAN5, AK2, SCGN, ARNT, TCERG1, ENSG00000253954, ENSG00000225681, PGD, NIPA1, ENSG00000234961, AC124067.4, ENSG00000254498, TCEA2, RNA5SP186, CYTL1, ENSG00000240063, ENSG00000231366, ANKRD36C, MIR200B, AC092159.3, TRBV6-5, PLBD1, KRTAP1-5, SCLT1,
AP000785.1, LHCGR, Metazoa_SRP, ENSG00000278745, RPL9P20, ENSG00000225046, IGLVI-68, RETN, ENSG00000225981, DDX25, POLR3F, AL121761.1, AL355482.2, STOX1, LRCH4, MAEA, LOC124901197, LHX9, ENSG00000263917, AC018450.1, BCO1, LRRTM1, ENSG00000237163, MAFG, CDKN1C,
LOC124900426, ZNF541, PELI1, RPS10P30, ITGB4, ENSG00000226510, MTCO1P19, SPNS2, ENSG00000238279, LOC107984098, MFRP, SAMD14, ENSG00000225842, LMAN1, PGA3, GOLGA2, ALG3, AC105390.1, PELO, ENSG00000223751, LHB, ENSG00000278287, ENSG00000240002, ENSG00000244627, KLC1,
KCNH3, ENSG00000276884, LOC124900182, LOC124900223, C1orf159, PPM1F, CCDC122, EML5, MTND4P23, RAPGEF5, CACNA2D2, IREB2, ENSG00000270996, ENSG00000248640, AL359764.1, SMG8, SPTLC2, AC106739.1, PPP2R1A, H2BC6, PRSS2, USP37, TPPP2, TRIM63, MYOF,
LRRC7, LRRC3-DT, SLC2A3, LOC101927572, IFI44L, AC079790.1, SLC12A5-AS1, AC005753.1, BRD7P7, EPHA7, AL135960.1, PLAAT1, PPA2, WNT3A, ENSG00000248942, ARF5, MIR6068, ST7L, AC100836.1, AC004691.1, ENSG00000253852, SLC22A14, DES, MTND6P9, AC006148.1,
AC138761.2, ENSG00000239926, ENSG00000229407, SEC63, NCOA7, ENSG00000237138, LINC00163, BECN1, OMA1, ENSG00000278217, FSTL1, MIR3661, ENSG00000235044, PLEKHA5, ANKRD23, ENSG00000100101, ENSG00000250356, ACTR3B, RPL34P20, ENSG00000268266, ENSG00000226213, HS6ST3, LGALS3, LOC102724220, NCBP2,
RIPPLY2, GATA3-AS1, ENSG00000256879, ZNF774, C19orf44, PPP1R2, SYNPR, SPOCK2, MIR4794, MTUS2-AS2, ENSG00000230866, ELP5, AC092849.2, AC023908.1, ENSG00000237758, RN7SL815P, ACTG1P23, DBH-AS1, TRIP4, STYK1, ENSG00000250299, CLN8, FDPSP1, LOC100130748, LLGL2,
IL7R, TERF1, DYNLT5, ENSG00000244300, UCP2, AC010768.2, ENSG00000216560, XRRA1, MRS2P1, ENSG00000229360, STX11, PLPPR1, PIK3C2B, LINC02995, NBAS, TIGD2, INHBB, AC013391.2, VCF1, CFAP107, GABRR3, SYT16, LCN1P1, RNU6-534P, ENSG00000282738,
AOX1, FLT1, SOWAHCP5, TUBA4A, RMDN2, ELAPOR1, ZBTB44-DT, IDH3A, HIVEP1, MAGI2, F7, TRHDE, OPA3, UBXN1, OGFOD2, ENSG00000279610, ENSG00000231770, KRTAP24-1, NODAL, ENSG00000253329, SBF2, CEBPZOS, RNU7-73P, ENSG00000275503, SCART1,
ENSG00000250966, ENSG00000257835, MGST2, ENSG00000251508, KDM7A, EEF1A1P8, LARP1, ENSG00000249514, B3GALT5, LYPLAL1, ACADL, DOK6, GLUD1, ENSG00000260308, COL13A1, MMP24OS, KLF4, AC093157.2, FXR1, ENSG00000275823, ENSG00000259827, EIF2S2, CXCL11, GABRB1, ENSG00000251137,
OR2AJ1, ENSG00000254854, CREB3L1, ENSG00000248448, AC097534.1, FXYD2, ENSG00000255966, LINC01953, PRKG2-AS1, ENSG00000177261, ENSG00000278334, ARMC6, RNU1-19P, DUSP9, AL023693.1, ALDH1A3, XKR4-AS1, RPS6P3, ENSG00000272981, LINC01805, TRAV11, AC091044.1, SMYD3, FAM110B, FOXD4L5,
RELL2, ENSG00000279043, PSORS1C1, NDUFAF7, CTHRC1, CFAP58-DT, CLASP1, CA2, ANKRD20A8P, MOB1A, VEZT, MNX1-AS2, RERGL, NBN, PDE2A, CNGB3, ENSG00000225522, GRIN2A, PRXL2C, ENSG00000237085, ENSG00000279994, NDUFAF6, AC104071.1, NUP210P1, HCP5,
GXYLT2, ZP3RP, AL359182.1, FAM180A, PNPO, ENSG00000244009, PDZK1IP1, GATA5, RPL10, UBR3, AGPAT3, RNU6-980P, DNAJC9, AC009948.3, AC113133.1, MTCO3P46, MIR1-1, SLC35E1, PHLDA3, WSCD1, WDR35-DT, RIDAP1, RORC, ENSG00000198948, IP6K2,
BSPRY, ENSG00000250611, LNCSRLR, OTOG, ZNF687-AS1, OR2T12, AC244453.2, AL133299.1, IGKV6D-41, AL445288.1, PXYLP1, PSMB8, AIFM1, EBF1, MIR548A1, AC012531.1, DSCAM, XPOT, MMEL1, PDCD7, MYO5A, STAT6, AP001360.1, ENSG00000279083, ENSG00000281741,
ENSG00000250612, ENSG00000255207, AC073263.1, LSM14B, ZG16B, LILRA2, P4HTM, IGLV6-57, SERGEF, RNU6-1138P, KIF20A, POGZ, ENSG00000253181, TRIM11, SEMA3D, ANAPC10, LOC124900402, ENSG00000231170, MIR4713, SEMA3E, CDS1, AF230666.1, ZNRD2, AC018653.3, FANCD2P2,
ANKRD55, FBXO36, LINC01142, EEF1D, RPS26P24, ENSG00000229435, PRKCE, ENSG00000176933, CAMK2D, HTR4, KLF16, STK32B, BCAN, NLRP1, AC131211.1, RUSC1, MAP3K5-AS1, SNORD50B, TTC23L, S100A3, STEAP2-AS1, PHPT1, ENSG00000262950, BX470209.2, MAPKAPK2,
PRKAB1, CPLANE2, BCRP8, LOC105370802, EXT2, AC003986.2, NOSIP, HPSE, RNU6-709P, ADAMTSL4, AC080129.1, RNU2-43P, LRRC43, RNU7-104P, TLE3, SFT2D3, CCDC106, ADCY9, WNT6, NPR3, AC092535.4, PKD2L2, ENSG00000228288, ENSG00000242759, BOLA1,
RPS27AP6, SCAMP5, RBM25, TWNK, MT-TN, MTND5P28, GABRQ, LCE1A, AP002433.1, RAET1G, PGAM4P2, ENSG00000179899, MAF, TTC7B-AS2, PNISR, ENSG00000255664, AC078880.3, CD36, ENSG00000271414, MEGF11, MRGPRF-AS1, TMEM150C, RNU5D-2P, SLC25A3, ENSG00000188280,
FAM131B-AS2, ENSG00000276859, ENSG00000228323, SUN5, MIR410, ARHGAP5, PIK3CD-AS2, PLAT, ENSG00000231386, LINC01016, LIMS2, NRIP3, ARPC4-TTLL3, ENSG00000268336, FAM24B, AC105345.1, NKAIN4, SNHG27, HECTD4, LYG2, LINC02263, LINC01342, ENSG00000124224, NPRL3, CCDC9B,
RASSF6, SNORD2, ADAD2, MPZL2, SCN3B, DMWD, AC134508.1, DHX30, INSM2, ASTE1, BTG1, OSER1-DT, ENSG00000273189, CFAP100, LINC01875, AC005342.1, AL355537.1, ENSG00000237876, PATJ, SMC3, PES1, PSMA3-AS1, CLEC4G, LRCOL1, TNRC6A,
RUNDC3A, ENSG00000273167, LRIG3-DT, DEFB126, CLN6, AC011747.2, SAMD3, ENSG00000275929, LINC01874, STAC, MT-TV, ENSG00000280414, RCC2, ENSG00000204071, PRKAA1, ENSG00000271949, EEA1, RELB, P2RY6, ENSG00000253688, TMEM266, AP003174.1, ESX1, DLGAP1, C8orf33,
LOC284788, URGCP, MYBL1, ANTXR2, ENSG00000280176, CFAP74, ELAVL4-AS1, LINC02716, RPS4XP22, LINGO1, AC026341.1, HPCA, OR8U3, ZNF511, LINC02499, ENSG00000275645, NUFIP2, ETV4, ENSG00000280776, RD3, DTHD1, TIMM9, BNIP2, H2BC4, LINC01504,
THEMIS, PRKG1, BPIFA1, ACO1, KHDC1-AS1, EPB41L3, AP000350.5, DEPDC4, BARD1, ENSG00000233008, CTBP1-DT, ENSG00000269741, TMEM117, ENSG00000278305, RNU6-1336P, ECHDC2, UTP18, MIA2-AS1, UCN, COL6A4P1, GABRA1, MCM6, ENSG00000231653, KLK4, MIR8080,
AC103591.3, FAS, WNT10B, UBE2D4, ENSG00000227181, B3GNT7, SNORA75, RPL21P40, LINC01946, ABCA9, DRD1, TNFRSF1B, AC009061.1, ENSG00000257935, RNA5SP468, ENSG00000270969, RNASE2, SPMIP4, H2BC20P, BCL7B, ENSG00000279024, ENSG00000270593, SSR4P1, WDR62, LINC03235,
SPOUT1, HEATR4, SIGLEC9, LSAMP-AS1, EIF3F, DNAH5-AS1, ZC3H15, MIR1915HG, ENSG00000262818, ZNF295-AS1, ENSG00000242136, GABRA5, KIAA1671-AS1, PRRT3, ENSG00000254457, ENSG00000247872, CDC20-DT, BMPR2, ENSG00000273515, TMEM11-DT, RN7SL271P, AC008060.2, ENSG00000279909, LINC01742, DKK4,
DPPA4, BICRA, KRT17, ENSG00000250645, CENPT, PKN3, GARIN1B, DDX1, POLD3, ORAI2, AF067845.4, ATP6AP2, RNA5SP52, IFT122, MIR1295B, NFILZ, LOC124902108, ACTR3, LINC01336, PODN, ENSG00000251638, DENND1B, AC092958.2, HLTF, NDUFS3,
UBALD2, OR6Y1, AL049651.2, KMT5AP2, CPEB1-AS1, PNCK, KRT75, ENSG00000253546, LRPAP1, CTSO, ENSG00000229389, MIR30A, ENSG00000253889, ZMYND12, LINC02249, AC013565.3, TAAR9, ADHFE1, TSPAN31, DNAJC17, ENSG00000233937, ENSG00000279581, CYB5A, ENSG00000227971, PEX13,
TSPAN2, Z93930.2, ZBTB24, PLXNA2, ENSG00000269307, RNU6-838P, PRKACB, CLEC2L, ENSG00000254140, IL24, AP002893.1, LOC102723971, PICART1, SMARCA2, SOWAHB, AC112512.1, OR56A7P, SUPT4H1, AC008735.1, ENSG00000248693, VAC14, IL2RA, GPR137, ENSG00000254406, MPP2,
CMKLR1, AC139792.1, ENSG00000265982, RNU6-1175P, IQSEC2, UBAC2, ENSG00000232057, ENSG00000269354, APC2, LINC00862, AL139412.1, ZNF425, SMG1P3, AC104233.1, SNHG17, TAT, RPS15AP5, AL160290.1, RIOX2, DNAI4, TPRA1, MOBP, RNU2-31P, STAB2, RPL14P6,
FBXW4, PFN2, RNH1, EXOSC7, WDR83OS, TRIM13, RNU6-518P, TRPC4, ACSL3, OTUB1, MIR3613, SKIL, JADE2, LOC107986178, CBX6, ENSG00000251571, CORO2A, TDP2, CD109, RIPK1, SLC2A4, ENHO, ENSG00000253617, SCAT2, RAD51-AS1,
MTND3P5, ANKRD42-DT, ENSG00000268751, AC092119.3, MIR106AHG, AC010320.1, AC096577.1, KRABD1-AS1, NFKBIE, RAB36, AL031593.1, ENSG00000199319, ENSG00000265916, ENSG00000229068, ENSG00000278998, CDKL1, ING3, ZKSCAN1, CCDC187, IGHJ3P, ATP5MC3, SLC13A5, SNHG19, TBC1D2, TNIK,
GPR137B, NDST2, FAM181B, ENSG00000236394, BET1, RNU1-1, CNOT6L, RNF220, ENSG00000227663, SNORA64, AL158834.1, AC027279.2, CAVIN1, BMI1, CLTA, HMG20B, ADAMTS10, ENSG00000263958, DBH, AC034223.1, MDGA2, TSLIG1, MAFF, ENSG00000257037, GPS2P1,
ANKFN1, HTRA3, LOC401442, ENSG00000236710, FKTN, PANX2, ENSG00000223282, ENSG00000279635, ENSG00000232352, LILRA1, ACKR4, ATG16L2, LDC1P, LOC105373346, TRIO, ENSG00000270552, H4C1, FUOM, STAG3, PPFIA3, IGFBP7-AS1, ZBED4, ENSG00000253202, ENSG00000214106, SPAG16,
LINC02614, AC096644.3, EBF2, LINC01791, ENSG00000229840, Z97192.3, ENSG00000244196, USP48, SMIM17, ZNF510, CSMD1, LOC124902537, TOB1, ZFYVE9, MYZAP, ILF3, FKBP9, ENSG00000261427, DDIT4-AS1, ENSG00000242034, ZNF311, NUP160, ENSG00000228340, RSPO3, RBM38,
SEMA6A, BICDL2, AC093248.1, GPRASP1, POU4F3, DNA2, HSD11B1-AS1, CSTA, ENSG00000251162, DNAJA4-DT, RTN4, RASEF, ENSG00000237460, ENSG00000237961, TMPOP2, RN7SL718P, ANKRD20A3P, PRR5-ARHGAP8, ENSG00000244124, CNTN1, ENSG00000225370, LOC124900323, ENSG00000221930, ALDOB, SVOP,
AP003419.3, AC091962.1, TOMM22, JAKMIP2, MFSD6L, BMP2K-DT, H1-0, MIR212, ENSG00000256643, RBIS, MAFA, AC087477.5, MIR378D1, PHACTR3-AS1, ICA1, AC106795.5, AL161937.1, CCNO-DT, SMIM10, SLC6A17, TANC2, MAML3, PRDX5P1, ENSG00000224032, HGSNAT,
INSC, PARD3B, AC009336.2, ISLR2, ENSG00000259060, MIDEAS-AS1, LINC00689, RPL19P3, AC010980.1, LOC124901990, ENSG00000254418, ITGB1, RPL23AP90, REXO4, KCTD20, TDO2, NOP16, ENSG00000234863, ZXDC, OLFM3, SHISA4, CRTAC1, PLCH1, AC243547.2, KREMEN1,
CFAP91, ENSG00000253603, POLA2, AC007216.3, ENSG00000271222, LAMA3, KCND2, TDRD10, CCDC92, ENSG00000265888, PSMD3, DOK5, SLIT2, IGLV2-23, LY75, LOC105373352, COX6CP18, MYADML, EOLA1, AC104794.5, FFAR4, GPR137C, HENMT1, LOC391092, AAAS,
RNU6-931P, A4GALT, ENSG00000250243, TOP3B, CABP1-DT, ENSG00000166272, C7, LOC124900282, SYCE1L, LINC02124, RNU6-1, VHL, ENSG00000275656, ENSG00000258457, HSPA6, SFSWAP, ENSG00000230039, SEMA4A, IFT172, ENSG00000154874, RPL9P10, ENSG00000277640, TUBB2B, SCUBE2, ENSG00000255311,
NPM2, ENSG00000234688, NXNL2, ENSG00000232065, TRAM2-AS1, APBB1, TMC8, PARP12, EEF1A1P25, SLC25A21, OXGR1, ENSG00000271874, KLF13, FMO4, AC004870.2, PLEKHA1, KAT6A, TGFBR3L, INTS6-AS1, CC2D2A, INPPL1, HMCN2, RPL7P37, IGLV7-43, NES,
ETV5, ENSG00000223725, MIR320A, ENSG00000279164, ENSG00000244649, NIPSNAP2, AC005871.1, MAPK8, ENSG00000204352, DSTYK, ENSG00000254553, RNU1-6P, MIR4515, TNNI3, GREB1, CCL27, AC011445.1, ENSG00000253841, EXTL3, LOC643307, WT1-AS, CFAP61, CATSPER2P2, TCP11L1, RNF175,
SLC2A11, ANKRD54, ACHE, ADPRH, ENSG00000259066, AC051619.4, SNAP47, ASIC3, JPH2, RHBDL3, RGS12, FBN1, AC245519.1, ENSG00000249305, GPHRB, GALNT11, BANK1, PDE8A, AF131216.4, AL354919.2, ENSG00000281808, RNF2, OR8H2, ENSG00000273184, ENSG00000222496,
AL390860.1, ENSG00000233509, ENSG00000228055, CSRP1, CNR1, PM20D1, GRK3, RPL5P2, AC073842.2, DCHS1, LINC00229, AL132712.1, RIMOC1, VMP1, RNA5SP127, GFM1, ENSG00000279874, ENSG00000239218, ENSG00000235775, AC145625.1, AC007370.1, USP38-DT, IAH1, JPH4, IWS1,
KRABD1, ENSG00000248873, SLC25A6, CST12P, MTCH1, OR9G4, ZSCAN5A, BMPR1B, ENSG00000220660, CDK18, BUD13, LRRC37A3, MAP3K1, RCOR1, AC068057.1, SGCE, AC022364.1, NAA60, RSPH1, L1TD1, ABRAXAS1, RRAGA, DAO, ENSG00000213925, hsa-mir-1253,
VDAC2, ENSG00000235352, SFPQ, ENSG00000244211, MAPK6, ENSG00000224671, GNA15-DT, TP53INP2, LOC729707, DDX55, RAB11FIP3, AL137001.1, PALS2, ERCC1, MEMO1, LINC01392, XPC, HBQ1, PCDHB7, MRTFB, ENSG00000203387, H2BC18, AC009720.1, GTF2IP15, AC018358.1,
ENSG00000233547, ARHGAP29, RPS26P19, CYP24A1, ZP3, ARMC8, S100A4, ENSG00000270569, KCNJ3, GOSR1, DFFB, VWA8-AS1, USP47, RNU4-13P, SQSTM1, RNU6ATAC34P, AL354811.1, AC017104.1, ENSG00000224614, KRTAP1-1, RTN4R, MIR486-2, USP43, ARHGEF2-AS2, LOC124904640,
STRADB, ENSG00000253047, NLK, UBE2D2, EVX1, MIR16-2, MGC12916, ZNF85, HLX, LINC01656, EXTL1, GRIP2, RTBDN, F13B, OR7A1P, GNG4, ENSG00000231764, ZC3H12D, UQCC5, RPL5P1, LAMP5-AS1, ENSG00000259788, AQP9, ENSG00000259669, ENSG00000260057,
LINC01409, CCDC125, CD151, DUSP1, EXOC7, CSF2RB, TACR3, ADGRG1, LOC124900517, PTPN3, CHRD, IL2RB, OSBPL8, ENSG00000218175, SYDE2, CHRM3, POPDC1, DDR1, CDX2, DXO, ENSG00000258376, ENSG00000226363, UGT1A6, CR1L, KLHL20,
LINGO1-AS2, KCNQ1OT1, TMEM50A, RHCE, RNF223, PDE6B, CNGA4, ENSG00000243495, MED15P3, MRPS31P5, RNU6-369P, ACOT12, EFHD2, BEST2, VSIG2, FZD9, FASTKD5, SYBU, OR7E122P, ENSG00000225067, TLR10, ENSG00000250609, KRT223P, CENPVL3, ENSG00000213467,
LOC105375168, LINC02069, AL441943.1, SLC5A3, SCGB1D4, TRAV23DV6, ENSG00000273433, NLRX1, FARP1, TMEM106B, ZAR1L, CLDN11, MARCHF11, ABCB8, TBX1, AC007679.1, AL157414.2, ENSG00000231739, LINC01056, AC108517.1, ENSG00000248200, WHSC1L2P, LOC107987282, AC106745.1, AL732437.1,
KRT26, EIF2A, ENSG00000272524, PLCG1, ENSG00000257520, LINC02511, ZNF229, MTND3P1, ENSG00000245526, ENSG00000225387, MST1, SLC68A1, DRC3, LOC101926907, AL162713.1, OR1L8, MIR4449, HERC3, COPS9, ZMIZ1, RIC8B, THAP6, PFKFB2, ENSG00000244879, RRAD,
MIR3972, WDR86-AS1, TRIM33, SPRR2C, MAP4K4, SIGLEC11, AL162231.2, RNVU1-14, PIPOX, MIR335, SH3D19, RGCC, ENSG00000213450, BMP7, BTN3A2, GGCTP1, KCMF1, AC074286.1, LMBRD2, ENSG00000270458, MIR5584, FPGT, PIGT, TGFBRAP1, AC092143.2,
HOTAIRM1, FNDC7, ENSG00000228683, OR6C1, ENSG00000233723, AC010547.2, KLHL33, YTHDF3, ENSG00000249004, RPP40, NEK2-DT, NME1-NME2, CXXC4-AS1, GBX2-AS1, LPO, GABRG3, TP53BP1, ATF2, AL050343.3, ABHD12, ADAMTS17, LINC03189, SLC47A1, ADAM22, BAIAP2,
CD300LB, PRKRIP1, ENSG00000269253, MT-ND4L, LINC02846, TOM1L2, GRB14, B4GAT1, RDX, RNU1-22P, ENSG00000271278, LMNA, RPL21P84, CLPTM1, CHFR, GFAP, PCSK5, LINC01893, LOC105374235, KCNT2, DUOX1, UPF2, ENSG00000267477, NDUFAF2, SIDT2,
RNU1-61P, TLCD3B, FDFT1, LOC107986494, FTLP10, ENSG00000250913, SLC38A1, RPL34P12, LINC00391, LINC02071, VIRMA, CREB3L4, ENSG00000269460, SHISA2, WFDC8, AL078605.1, ATP6V1A, POU2F3-AS1, HIF1AN, ZDHHC20P1, WNT9A, RFPL1, AC009505.1, TCP1P2, LOC124900329,
FLRT2, MTND5P16, GCN1, PERM1, ZNF438, HSPB6, FGG, ENSG00000234515, WNT11, TP53TG5, SST, GRAMD1A, AL353689.2, ZNF692, GUCY1A2, LDLRAD2, GSTM2, SAP130, MDC1, COL4A3, SPG11, ENSG00000228958, BCAT2, ENSG00000254883, RNU6-1123P,
AC063919.1, HLA-K, VSTM2L, CSNK1D, ENSG00000211678, RTEL1, GPX4, LOC101928819, AC012506.1, EIF4G3, PLXDC1, PRRT4, RNF166, SEMA4C, PDP1, AL592146.1, LOC100420347, STX19, ENSG00000226822, EEF1A1P36, TAGLN2, DBNDD1, SPATA2L, ENSG00000227270, SRGAP1,
UBE2L5, CACNG5, ACP6, RPL21P122, RAMAC, ENSG00000227708, FANCD2, TESPA1, REXO2, RNU5F-2P, RPL6P23, ENSG00000249936, RN7SL58P, USP28, AC092675.1, RPRML, MTCO1P3, ENSG00000224825, BASP1-AS1, RPS20P30, LINC02181, LINC01460, SCARF1, RIBC2, DNAJB6,
AHNAK, RETREG1-AS1, AL022100.2, CFAP100-DT, RHEX, SPECC1L, FIGLA, CATSPER1, TOMM5, LINC02102, ENSG00000267737, ENSG00000205414, ZSCAN10, AC008966.2, LOC101928087, LOC100288241, RNU6-525P, ARHGAP9, GJB4, BTBD7, AC005746.2, ENSG00000226580, ENSG00000201066, ANKRD36BP2, PZP,
AC008992.1, AC073409.1, CENPL, SNX31, DCST1, AL008733.1, IFNAR2, ENSG00000255556, RADIL, GSPT2, TYRO3, AL136181.1, MT-TK, GAST, SMARCC1, ENSG00000271418, LINC01781, LOC107985792, ENSG00000232765, STKLD1, ANKRD13D, SCRIB, ENSG00000272195, ENSG00000255182, RAP1A,
AL158211.4, LINC00158, NPHP3, AC104389.5, AL645608.1, AP1G2, ENSG00000229152, FEZF1, ENSG00000232610, RN7SL211P, LOC105377198, LPGAT1-AS1, LOC347097, NECAP2, ENSG00000244560, ENSG00000234877, TECPR2, AL121760.1, ENSG00000267990, AL121999.1, WAPL-DT, KCNH4, LOC101928380, ENSG00000276758, APBA2,
SYT8, IGKV3D-11, GRM5, AC023078.1, NAMPT, TRBC2, PCSK4, PRMT1, ENSG00000275908, AC244517.9, VWA8, CFAP276, RN7SL847P, MIR4505, ASF1A, ENSG00000254399, OTULIN-DT, PPP6R1, ENSG00000249766, KCNJ12, SPINK8, ENSG00000257407, NBPF9, AC006026.3, NCKAP5-AS2,
TNFRSF8, JPX, GRIK5, ENSG00000177738, AL158211.1, AC020909.3, AQR, DAPK3, CCDC88C-DT, FGF14-IT1, LOC105371580, SNCA-AS1, ENSG00000225813, ENSG00000243507, ENSG00000183929, FOSB, AC023790.2, ADAMTS16-DT, ENSG00000224553, ENSG00000230521, CRLF3, ENSG00000259867, HECW2, BRAT1, REG3G,
ENSG00000259569, SMC5, TXNDC5, ENSG00000277708, TMEM222, PUM3, WWC2, HDAC4, AP003555.1, CYP4X1, C19orf25, RNU6-253P, TMEM64, VSTM1, PSMB9, MIR574, LINC01014, ENSG00000180867, FRG1BP, BANF2, CA11, RPL7AP75, ENSG00000276718, AC139497.1, BAMBI,
RNA5SP88, SETBP1, SULT2B1, CNDP1, TTK, CREB3, AC051619.8, ENSG00000253784, GPR63, ZC3H12C, WDR48, RPS20P29, OSBPL1A, AP003306.1, IL36G, MAFA-AS1, ICMT-DT, STIMATE, LOC124900551, IL12A, AP003680.1, ENSG00000224334, LINC01944, KLHDC1, TCL1B,
AL590666.3, CD22, SORCS2, SLC27A5, ENSG00000203531, NR1H4, ENSG00000259786, RNU6-462P, SACK1A, ENSG00000228589, AC025566.1, CEACAM7, AC079174.1, NCS1, APOLD1, MTND4P8, ENSG00000224110, RNU6-431P, ANK3, DOK2, ENSG00000213438, ENSG00000253120, ENSG00000226703, TXN, PEX5L,
PTGDR, OR13Z3P, GRXCR1, NOL7, COQ7-DT, ENSG00000174930, EZH1, AC090115.1, MT3, AP003555.2, HNF1B, FRMD1, LRRFIP2, RPS23P1, ENSG00000240489, MIR139, LOC101929021, AC002456.1, ENSG00000223586, BMAL2, NEU1, PCMTD1, PJA2, IL16, ENSG00000259753,
AC113189.1, MED17, AC092440.1, COL7A1, MTND1P26, MX1, TBC1D14, RNU6-425P, RBFOX1, IRX5, BBOX1, MTCO1P44, RFX3, DNAJC19, CACNA1D, ZNF334, ACTP1, MIOX, TRAV4, ENSG00000251284, ENSG00000275381, AL049648.1, SPMAP2L, MTMR10, ACTA1,
C8orf34, FOXG1, OR1J1, RAD17, HSF2BP, CTSB, MIR1245B, SKAP2, ENSG00000256167, AC010551.1, CCDC136, AC007601.2, NOS2P4, COPZ2, ENSG00000235043, IFITM10, CLCN7, ENSG00000227036, FBLN2, ENSG00000250053, LIPT2-AS1, KCTD1, LINC02772, EDC3, LINC02212,
LOC124904802, RPS8, TACO1, CD5, RN7SKP83, ENSG00000279023, ENSG00000239978, ENSG00000268858, TERT, PINK1-AS, AL355001.2, AC113347.4, BCL2L12P1, TNFRSF17, PSPC1P2, MTND1P8, ZNF500, AC010761.6, LINC01206, AL358215.2, BRD9P1, LINC02482, MIR8060, TPO, THAP7,
WNT5A-AS1, MYSM1, TREML2, INCA1, GMPR, ENSG00000239872, LINC02729, AC074389.3, OR51R1P, COBLL1, LTBP2, ADAR, OAZ1, RPL34P29, ENSG00000259300, ENSG00000266048, AC009336.1, CKAP5, ENSG00000269859, PRKAG2, GPRC5D-AS1, LINC00486, NUMA1, ENSG00000277986, SLC5A4-AS1,
BATF3, USP27X, AL445531.1, ENSG00000250677, ENSG00000231467, ENSG00000282278, ENSG00000267799, RNU4-77P, AL358472.4, CCDC38, RNU2-13P, ASB11, AL359397.1, SLC6A6, CCL28, ENSG00000271980, LINC02429, ADAM32, ZFX-AS1, AC005832.1, ENSG00000229273, BPNT2, GDAP1, RNU1-142P, SGK1,
DNAJB4, ENSG00000228095, TPBGL, SPRR4, LOC100128993, ENSG00000267760, ENSG00000225760, MALL, OR10Z1, SOBP, DLX5, GATA3, SCMH1, SOWAHA, NYNRIN, U2SURPP1, TRAC, CFHR2, AL589739.1, PRICKLE2, ENSG00000251038, TP73, PTPRC, EPM2A, TAF7L,
DCAF4, RN7SL625P, LOC100505942, TLX1NB, RHBDD1, CHPF, SNORD63B, PSTK, RAB3GAP1, XKR9, LOC124902062, NTF3, AC104985.1, CCDC78, RNU6-1308P, MYL9, NHS, ENSG00000196605, RBM45, ENSG00000145835, AC011676.4, ENSG00000251526, SYNM, ATP6V1E2, ZNRF2,
IL10, ATP6V1G3, ENSG00000217718, ENSG00000224318, EPHX3, BCL2L10, ENSG00000272645, AP001469.2, MAPT-IT1, TCF4, PAPOLA, GCM2, AC099811.5, NR2F1, GJB3, AC121154.1, NATD1, RASSF8, AC008799.2, CD37, ENSG00000213866, AC104794.2, KRT8P35, ENSG00000280916, RPS4XP1,
HBA1, AC011899.3, ENSG00000184617, IGHD6-25, IL1R1-AS1, LOC105373888, RGR, TYRP1, ENSG00000277129, AL031716.1, CFAP161, DEMA1, TFF3, AC010327.5, ENSG00000279406, VWA3A, ODR4, FGF6, HLA-F, ENSG00000250362, RPS6KA5, ENSG00000235586, ZNF347, SNORD114-3, ENSG00000229421,
TRIM72, OR7E163P, ENSG00000279952, PSD, PCAT19, CECR2, LOC730668, RNU6-821P, AMN, BLOC1S4, HYDIN, ENSG00000279204, LOC124900414, AC243960.3, HJV, KCNJ4, ENSG00000273628, SEC11C, OXA1L, SLC60A2, ENSG00000225216, AC020634.2, SLC35G3, HTR3D, MSRA,
RCOR3, PRKAG2-AS2, AC073311.1, BABAM1, GRIK1-AS3, LINC02016, ENSG00000231124, ENSG00000259555, PORCN-DT, UBXN10-AS1, BZW1, CAMK2G, LAS1L, RBM39, AL138995.1, EPAS1, C2orf80, ACACA, DOCK2, ZNF518A, KLF14, ENSG00000271264, FIRRM, MYH7, HDGF,
ENSG00000271412, PTDSS2, ENSG00000253536, ENSG00000249582, MND1, TMEM260, LINC01551, ENSG00000279273, C4orf46, SCIRT, IKZF2, ENSG00000237077, EFCAB7, XKR8, MIR1284, UBOX5, ENSG00000235594, LRFN5, TKTL2, FAM181A-AS1, TRAF3IP2-AS1, RPL17P4, OPRM1, FAM111B, UBTF,
TRIM51CP, AC104695.4, ZNF205, MATN2, ARHGAP20, EMC6, MRPS31, MAPK8IP3, NOP56, SLC39A13, SMAD4, ENSG00000280991, GLO1, ENSG00000280190, NRXN3, HLCS-AS1, MFSD1, PVR, TRAF3IP3, ZFP69B, FN1, MECOM-AS1, AC027807.2, MT-CO1, VPS4B,
AC078909.1, UBE2D1, COX6A2, LEPROT, YJU2B, ENSG00000266648, AC023421.1, RABGAP1L-AS1, PACSIN3, ENSG00000278480, ENSG00000230124, LOC124903398, SCTR, ENSG00000225386, SCN4A, TRIOBP, ENSG00000274732, LOC441239, SAXO4, ENSG00000218725, RN7SL845P, TCTA, ENSG00000233933, CRYBB3, MTCYBP15,
MAP3K14, ENSG00000250191, ANAPC5, C1orf54, CHST12, ENSG00000241993, SLC35F1, AP005202.1, PPIAP68, SPDEF, MTFR1L, FERMT2, RPS2P33, ARAP1, ENSG00000235988, RNF146, KRTAP4-9, MIR3907, ENSG00000240622, FAXC, MIR573, AC008808.1, ENSG00000234678, RLIG1, DCAF8,
LINC01318, RFWD3, CACNA1G, DAPL1, ENSG00000257624, FAM47E-STBD1, AC009229.3, AC105343.1, PRICKLE1, AIMP1, ENSG00000279756, ENSG00000251159, LINC02149, RNF207, RNU6-593P, JAKMIP1, RNU6-453P, ENSG00000231516, AC093627.3, AC017048.2, ENSG00000205361, SIGLECL1, MANEALP1, TBX5-AS1, KERA,
ENSG00000233297, LINC01679, RNF222, CCDC90B, ENSG00000281880, NBEAL1, RNA5SP252, QARS1, ENSG00000255663, AC107294.3, BCL9L, RBP7, SSC5D, SPAG6, LOC124904553, ENSG00000236208, RNU6-609P, ENSG00000282870, DLG5, AC107021.1, CSGALNACT2, ADIPOR2, SSH2, SRMS, EXO5,
MED26, ZMYM5, ARPC5, ENSG00000279401, FAM218A, RNA5SP117, G2E3, CENPE, LOC101927269, GBP2, GFY, PRDM8-AS1, AL359682.1, PDE7A, GALNT3, MYORG, FAM193A, ZBTB44, SLC16A3, AL136361.1, AC093072.1, NEFH, NCR3LG1, PACS2, TMBIM1,
ERFL, ENSG00000274269, ENSG00000274605, ENSG00000251308, HACD3, ZFHX2, SLC9A5, LINC03102, AL357033.3, POU2F1, ENSG00000126861, ADGRV1, AC017100.1, ENSG00000254178, RIPOR3, LCOR, CPEB1, C13orf42, AC105219.2, ATP5F1A, CHN2, SH3GLB1, TSC22D3, EFCAB14, TTC7A,
AC244100.4, SLC37A3, MAN1A2, ZNF837, STEAP2, MYO7B, SCAT8, ENSG00000115239, SHH, ENSG00000196266, ERICH6-AS1, LOC101928372, SAT1-DT, ENSG00000260702, CHD1L, AC007563.1, GALNT12, CALD1, RNU6-560P, LINC03227, VWC2L, ENSG00000259374, KPNA3, AC068492.1, NCAPD2,
THOC7, ACAN, ATIC, NFIA, NAP1L1, ENSG00000239881, SAMHD1, ENSG00000213587, TIAM1-AS1, SCRN2, ENSG00000254097, FRMD4A, PIGG, ENTR1, ENSG00000222439, FCGR3A, RPL36AP18, SLC25A26, TUNAR, CRB1, BTF3P14, SLC25A4, HNRNPA3P17, CYP1D1P, CREBZF,
ENSG00000230828, SLC5A8, RNU6-818P, C1QTNF3, NFIX, CHST8, SYPL1P2, FKBP8, ENSG00000205464, HEXA, TCN1, ENSG00000280423, DAGLA, NFS1, ENSG00000253560, ENSG00000226147, DHX38, RNU6-1177P, BLID, ENSG00000267745, RNU6-310P, COL11A1, CALR, MAPT, ENSG00000179362,
SERAC1, ENSG00000233711, DNAJC7, RNA5SP324, GPR15, ENSG00000176007, MIR30E, PON3, LINC02985, TMOD4, LAMA4, ENSG00000232320, AC129807.1, TRIM6, NKAIN3, MIR4448, GPR55, MIR4475, GLRX2, LINC02608, ATP8B1, RPS15P9, TCL1A, TUSC3, GLT1D1,
SLC26A11, ENSG00000238022, LOC105372703, RPP25, LINC01653, GDNF, RNU7-82P, TTC21A, LOC101927914, SNORD118, SMARCD3, NCAPD3, SNHG21, ENSG00000279407, IGLV7-46, ENSG00000256206, AC018552.3, PHF8, DDX18, AC010907.1, DDR2, AC117430.1, CGAS, Z95331.1, REL,
OTOA, LINC02015, RGMA, PROM2, SLC9A7P1, DOC2B, AC122134.1, RGS21, JAG1, PRKCB, SPATA21, AC121338.2, LOC100420775, BCOR, ENSG00000277496, ENSG00000272741, SEMA6A-AS2, ENSG00000214602, MIR625, CLMP, AHCY, MAP3K8, SNORA48B, IDH2, AL049541.1,
LCEP1, LSAMP, ZNF566-AS1, AL392172.1, PABPC1L2A, ANKRD42, HOXA1, SVEP1, RPA2, ENSG00000237887, CARD6, FITM2, MIR5089, NUDCD3, RPL9P24, RNF130, FRMPD4, GIGYF2, YBEY, ATAD2B, DNAJC5G, ANKDD1B, LHX1, ENSG00000257271, RHOXF1P1,
SPINT2, CRYBG1, SPAST, GS1-24F4.2, RN7SL493P, JAM2, OR10K2, ENGASE, MIR4799, LSM5, MIR4431, FAM81A, AC245187.1, SCO2, AP3B1, AC003965.2, ZDHHC24, ENSG00000282995, CALHM2, ENSG00000250174, LRRC56, OR2Y1, CLDN5, AL391704.1, PCSK6,
UBE3B, DEFB124, ENSG00000228242, DAPP1, CFAP46, POMK, TBXA2R, RN7SL612P, OLIG3, ANKRD13C, OXCT2, PPP3CB, GPR4, PRELID3A, GTPBP3, SPRTN, PLP2, SNORA26, ENSG00000233487, CFAP418-AS1, PGM5P2, ENSG00000186448, SORD, ENSG00000258793, FTO,
SMIM1, MPND, ENSG00000280221, SPATA41, PPIH, TIE1, LINC02572, MFSD8, ECHDC1, ENSG00000256283, CRIPTO, CCNI2, LMBRD1, BPIFB4, ENSG00000226856, WNT16, C6, IRF2-DT, ADGRB3, AC022447.1, TMPRSS7, LINC01783, ENSG00000206828, AC021016.2, PTPRT-DT,
ENSG00000233514, NTAQ1, NUP155, PIANP, ELOAP1, RNU7-154P, RPL15, HS6ST2, RN7SL567P, COL16A1, RNY1P4, TMEFF1, H3-3A, IQSEC3P3, EFCAB5, FAM228B, GIPR, WBP4, AC097487.1, ENSG00000229032, AIRE, LIN54, ENSG00000234647, GHITM, CLEC12A,
MRPL14, ENSG00000280255, ITGA9-AS1, CISD1, ENSG00000231793, AL162399.1, HSPB1, ZNF765, CEP19, CIAO2B, TTC21B, UQCRC2, GHRL, NR2E1, ARL2BP, PRR11, ST6GALNAC3, SNHG4, LOC124905951, SNORD60, MAFTRR, UNC93A, CYP11B1, FBXO27, CCND2,
MIR4740, NECTIN1, AC091885.2, RNU6-127P, PARD6A, ENSG00000272170, GKN1, HSD17B2, CASKIN1, NEK4P2, RNA5SP135, ENSG00000215158, ENSG00000179141, PRDM1, MSLN, RPS3AP37, ENSG00000259641, XYLT2, BMP6, LMX1B, EZR, ENSG00000268711, ENSG00000273244, RPL17P11, ISYNA1,
LCP2, LINC01890, FUBP1, LOC651644, RBM19, ENSG00000217897, ENSG00000280671, AC004528.1, TTL, RFTN2, DLL3, ENSG00000262633, ENSG00000228322, IGHD1-7, AC007556.1, LEPROTL1, LOC100420430, AL357033.1, ENSG00000231707, JADE1, HDLBP, AC131210.1, SCN2B, PLEKHS1, CPM,
PHOX2B, LOC124906189, MTCO3P45, IGLV3-17, ENSG00000228393, GBA1, RAB7B, GSC, RNA5SP414, LANCL3, ENSG00000215864, ENSG00000238123, RUNDC1, ENSG00000258082, SLC17A4, ENSG00000255883, NMB, DKK1, TF, LOC107986777, MIR5091, TPRKB, RHOF, CRTC3, LOC100420053,
ENSG00000267239, SPRR3, AC103808.5, PUM1, RTTN, ENSG00000213184, SZT2, KRTAP10-12, ENSG00000196593, AC145207.7, RN7SL794P, ENSG00000272884, TFDP1, LINC02743, AC104623.1, NIBAN2, LONRF3, AC048341.2, ENSG00000280326, AK4, ENSG00000270252, QRFPR, GFI1, BTF3, LOC105373496,
GPR88, CKLF-CMTM1, DENND10, THAP12P8, MT-ND1, PAXIP1, FAM194C, DLK2, LINC01304, CDK4, PRND, AC023158.2, ENTPD6, PRRT2, CRACR2B, ENSG00000270512, VTA1, RNLS, ENSG00000261647, ENSG00000225900, ENSG00000279246, SMIM43, AP001893.3, ENSG00000251438, AC239803.1,
STX10, CU104787.1, PPTC7, PAOX, ENSG00000231395, STOM, AC016526.4, GREB1L, ATP5PB, ENSG00000229447, SLC2A13, ENSG00000216966, MIRLET7G, CDCA4P1, TRAPPC4, ENSG00000245910, SUN3, AL356740.2, SLC66A2, LINC01775, DISP2, PDE9A, ENSG00000250909, AC008406.3, MAIP1
